congenital adrenal insufficiency
Xenopus tropicalis, Alliance of Genome Resources disease annotations

An adrenal gland disease that is characterized by cortisol deficiency, hypoaldosteronism and excessive or insufficient sex hormones, has material basis in the mutation in the gene for 21-hydroxylase, 11beta-hydroxylase, 3beta-hydroxysteroid, 17alpha-hydroxylase or 20,22-desmolase.

Identifier: DOID:0050546
Synonyms: congenital adrenal insufficiency, with 46,XY sex reversal; CONGENITAL ADRENAL INSUFFICIENCY WITH 46, XY SEX REVERSAL OR 46,XY DISORDER OF SEX DEVELOPMENT-ADRENAL INSUFFICIENCY DUE TO CYP11A1 DEFICIENCY; congenital adrenal insufficiency, with 46,XY sex reversal, partial or complete; CYP11A1-RELATED CONDITION; P450scc deficiency
Parent terms: is a autosomal dominant disease; is a autosomal recessive disease; is a physical disorder; is a 46,XY complete gonadal dysgenesis; is a Adrenal Insufficiency
Evidence codes: IEA electronic annotation

Associated genes (1):
- cyp11a1 (cytochrome P450 family 11 subfamily A member 1): implicated via orthology, IEA based on CYP11A1 (Hsa)
